Organism: Homo sapiens
Source: Enrichr library Azimuth 2023
Set type: marker genes of a cell type
Resource: https://azimuth.hubmapconsortium.org/

Genes (9):
GRIN3A, NELL1, PAWR, SST, RCAN3, CDH9, QRFPR, FLT3, LINC01324

Gene set: Motor Cortex-cross-species cluster-Sst+ GABAergic Neuron 1
